Organism: Homo sapiens
Source: Probes & Drugs

Targets (6):
- AURKA (aurora kinase A): biochemical pActivity 7.85
- CCNB1 (cyclin B1): biochemical pActivity 7.64
- CDK1 (cyclin dependent kinase 1): biochemical pActivity 7.64
- CYP2C19 (cytochrome P450 family 2 subfamily C member 19): biochemical pActivity 7.52
- CYP2C9 (cytochrome P450 family 2 subfamily C member 9): biochemical pActivity 9.0
- CYP3A4 (cytochrome P450 family 3 subfamily A member 4): biochemical pActivity 7.4

Compound: PD081077
